Organism: Sus scrofa
Source: Gene Ontology annotations
Aspect: cellular component
Evidence codes: IEA electronic annotation; ISS sequence or structural similarity

Genes annotated directly (1):
- RAP2B (RAP2B, member of RAS oncogene family): located in, ISS; IEA

Genes annotated directly: located in, IEA (19):
ANTXR1, APC2, CD44, CDC42, CFL1, DPP4, EPHA2, FAP, ITGAV, ITGB3, NCKAP1, PDPN, PDXP, PLEK2, PLXND1, RAB40B, RAP2A, SYNE2, VASP

GO term: lamellipodium membrane
The portion of the plasma membrane surrounding a lamellipodium.
Identifier: GO:0031258
Parent terms: is a cell projection membrane; is a leading edge membrane; part of lamellipodium
